# ciliary dyskinesia, primary, 52

Organism: Homo sapiens
Source: GenCC gene-disease validity submissions

Genes (1):
- DAW1 (dynein assembly factor with WD repeats 1): moderate (autosomal recessive, Ambry Genetics); moderate (autosomal recessive, G2P) PMID:36074124; strong (autosomal recessive, PanelApp Australia) PMID:36074124

Identifier: MONDO:0957922
